# TMEM110-MUSTN1

Organism: Homo sapiens
Source: miEAA, NPInter precursor

microRNAs (1):
hsa-mir-122
